# ZNF101 (zinc finger protein 101)

Organism: Homo sapiens
Source: ChEA3, GTEx co-expression library
Content: the 300 genes whose expression follows the factor's most closely across GTEx samples

Co-expressed genes (300):
CRLF3, ARHGAP30, TRAF3IP3, SASH3, IKZF1, DEF6, PIK3CD, SYK, ACAP1, SNX20, PTPN6, CSK, LIMD2, CORO1A, GRK6, CD53, GMIP, CD37, VAV1, TBC1D10C, TACC3, RAC2, LINC00528, LYN, PIK3CG,
PSMB8-AS1, ARHGAP45, LAPTM5, DENND1C, CASP8, MYD88, GPR65, GPR132, FERMT3, ARHGAP25, CYBC1, JAK3, TLR6, ARHGAP9, STK17B, SCML4, FGD3, SP110, LAT2, DOK3, RGS19, GPSM3, INPP5D, THEMIS2, PIK3R5,
SOWAHD, IL2RG, BIN2, ARID3A, BTK, MSL3, DOCK2, PTPRC, GIMAP2, PTPN22, RINL, WAS, ADAM8, PARVG, COTL1, CYBA, RUBCNL, STK10, CARD8-AS1, RPS6KA1, GRAP, ITGB2-AS1, CYB5R4, STK4, SLAMF6,
NCF1C, CORO7, RHOH, C16orf54, MFNG, RNF149, IL12RB1, ICAM3, PATL2, TASL, NCF1, AIM2, MOB3A, DENND2D, EFHD2, CYTH4, HCLS1, AKNA, ST8SIA4, NCF1B, TNFSF8, APBB1IP, LY86, PFKFB4, UNC13D,
GMFG, ARHGDIB, RNASET2, PTPN7, IL10RB, RASAL3, ARHGAP4, NLRC3, ARL11, GAPT, NMI, PSTPIP1, ZDHHC18, TAGAP, BATF, DUS2, ARID3B, CWF19L1, IL27RA, LPAR2, HSH2D, PTPRCAP, ZNF746, ISG20, EVI2B,
GRAP2, LTB, LINC00861, IGFLR1, UNC93B1, LRRC25, SIT1, SP140, TXK, CHFR, LINC00426, PPP4C, CDC42SE1, CR1, RAB8A, SIRPG, CD3G, DOCK8, ADGRE2, UBASH3A, OSTF1, LCP1, GPR18, CFP, TRIM25,
FMNL1, CD300LF, NCF2, TBXAS1, FCMR, TLR1, LILRA1, CSF2RB, SIPA1, SCLT1, NCF4, AOAH, MX2, MYO1F, ITGAL, BAZ1A, CARD11, XPO6, APOBEC3D, CD2, CAPZA1, FRAT2, CKLF, HLA-B, LMNB1,
CNPY3, RIPOR2, CEACAM21, STXBP2, TOR2A, HLA-DOB, APOBEC3G, PSMB9, IRAK4, ITGB2, IFNAR2, CD300A, PCED1B-AS1, HCK, LSP1, CD1D, RASGRP4, NME8, NAPSB, PLCG2, LCK, CASP1, TIPE2, P2RY8, RHOG,
RIPK3, ALOX5, CD52, ARPC1B, GRK2, CERKL, FYB1, TOP3A, FGR, MCTP2, SIGLEC14, SMAP2, NAIF1, DPEP2, JAML, CD27, ZBP1, LINC01215, APOBR, LST1, TCF7, MXD3, NLRC5, SRPK1, ZC3H12D,
SELPLG, CNR2, LILRB2, CXCR5, SIGLEC7, MEFV, LINC01410, APOBEC3A, CTSS, CXorf38, SHKBP1, C5AR2, ANXA2R, MICB, POU2F2, ZNF831, SLC9A8, IL17RA, C19orf38, TREML2, HBB, USP15, STK17A, PLEK, RIN3,
IGSF6, MAP4K1, ARPC4, SNX11, H3-3A, ARRB2, S1PR4, TMEM156, S100Z, TMC8, CD33, TRIM21, PLXNC1, VIM-AS1, RNF166, IL24, COP1, CLEC4A, SHISAL2A, ARHGAP15, ARPC3, SIRPB1, GPR171, LCP2, NCKAP1L,
CPPED1, ELF4, SLA, PSD4, LILRB3, LILRA6, SLC12A9, FPR2, UNC119, CARD9, TRAT1, DOK1, CEACAM3, LILRA2, TNFSF13B, CDA, SIGLEC9, SIGLEC10, TYROBP, MYO1G, CD180, PTAFR, SIGLEC5, ITGAM, PELATON
